double-strand break repair
Escherichia coli K-12, Gene Ontology annotations

The repair of double-strand breaks in DNA via homologous and nonhomologous mechanisms to reform a continuous DNA helix.

Identifier: GO:0006302
Parent terms: is a DNA repair
Child terms with annotated genes: double-strand break repair via homologous recombination (4); double-strand break repair via nonhomologous end joining (1)
Aspect: biological process
Evidence codes: EXP inferred from experiment; IBA biological aspect of ancestor; IDA direct assay; IEA electronic annotation; IGI genetic interaction; IMP mutant phenotype

Genes annotated directly (7):
- yegP (DUF1508 domain-containing protein YegP): acts upstream of or within, IGI with recF, recO, recR PMID:26774489 | involved in, IBA
- recN (DNA repair protein RecN): acts upstream of or within, IDA PMID:28262707; IDA PMID:3526390; IMP PMID:6092851
- sbcC (ATP-dependent structure-specific DNA nuclease - SbcC subunit): involved in, IEA
- priA (primosomal protein N'): acts upstream of or within, IMP PMID:8631700 | involved in, IEA; IBA
- recD (exodeoxyribonuclease V subunit RecD): involved in, IEA
- dksA (RNA polymerase-binding transcription factor DksA): acts upstream of or within, IMP PMID:15948952
- radD (DNA repair helicase RadD): acts upstream of or within, EXP PMID:25425430; IMP PMID:25425430

Genes annotated directly: involved in, IBA (5):
polA, recF, recO, recR, ybjD

Further genes annotated to more specific terms (3):
- recB (exodeoxyribonuclease V subunit RecB)
- yedK (genome maintenance protein)
- recC (exodeoxyribonuclease V subunit RecC)
